# MP_POLYCYSTIC_KIDNEY

Organism: Mus musculus
Source: MSigDB 2026.2.Mm, Mammalian Phenotype Ontology

presence of multiple fluid-filled cysts in one or both kidneys

Members (96):
Acvr2b, Agtr1a, Agtr2, Arih2, Atp8b1, B9d1, Bcl2, Bicc1, Bmp10, Bmp4, Bmp7, C3ar1, Cbx1, Cc2d2a, Ccdc39, Ccdc88b, Cct8l1, Cep290, Ces1d, Cmpk1, Cntrl, Crb3, Cxcr4, Cys1, Dctn5,
Dnah11, Dnal1, Dnm2, Dspp, Efna5, Ephb4, Exosc3, Fam72a, Fgf13, Fmn1, Glis3, Glyr1, Gpa33, Gpr39, Grip1, H3f3b, Hmx2, Ift88, Inpp5e, Jade3, Klrb1, Krt2, Lama5, Lgr4, Lin7c,
Ltbp1, Ltbp3, Mapk7, Mapt, Mitf, Mks1, Mrgprb2, Mtss1, Myoz1, Nacc1, Nek1, Nek8, Nelfa, Nphp3, Nucb1, Pccb, Pdcd6ip, Pdzph1, Pkd1, Pkd2, Plekha8, Plekhm1, Ppil1, Ptgis, Qrich1,
Rabgap1, Rnd3, Robo1, Sclt1, Sdccag8, Slc3a1, Slc9a1, Slit2, Stk10, Tdrp, Tent2, Tmem216, Tmem67, Trak1, Ttbk2, Ttc21b, Tulp3, Txndc15, Wars1, Wwtr1, Zdhhc5

Exact source: MP:0008528
